Organism: Homo sapiens
Source: Probes & Drugs

Targets (7):
- KMT2A (lysine methyltransferase 2A): biochemical pActivity 4.4
- LMNA (lamin A/C): biochemical pActivity 4.95
- CHRM1 (cholinergic receptor muscarinic 1): biochemical pActivity 7.5
- LEF: biochemical pActivity 4.9
- CYP2C9 (cytochrome P450 family 2 subfamily C member 9): biochemical pActivity 6.2
- CYP1A2 (cytochrome P450 family 1 subfamily A member 2): biochemical pActivity 4.85
- MEN1 (menin 1): biochemical pActivity 4.4

Compound: PD132910
